# dihydropyrimidine dehydrogenase deficiency

Organism: Homo sapiens
Source: DISEASES (Jensen lab), knowledge channel; confidence from 1 to 5

A purine-pyrimidine metabolic disorder that is an autosomal recessive metabolic disorder in which there is absent or significantly decreased activity of dihydropyrimidine dehydrogenase, an enzyme involved in the metabolism of uracil and thymine.

Genes annotated directly (1):
- DPYD (dihydropyrimidine dehydrogenase): confidence 5, MedlinePlus

Identifier: DOID:14218
Synonyms: dihydropyrimidine dehydrogenase deficiencies; dihydropyrimidinuria; Dihydropyrimidinurias; dihydrouracil dehydrogenase deficiency; DPD Deficiencies; DPD Deficiency
Parent terms: is a purine-pyrimidine metabolic disorder
